Organism: Homo sapiens
Source: Harmonizome dataset GeneRIF Biological Term Annotations
Set type: biological term
Association: gene-biological term associations from literature-supported statements describing functions of genes
Measurement: association by literature curation

Genes (59):
ABCD1 AKT2 APP AR BAX BCL2L1 BRCA1 CDKL5 CNGB3 COL17A1 COL1A2 COLQ CRYAB CXCR4 DDC DOK7 EPAS1 ERBB4 FGG FMR1 GNL3 GYS1 GZMH HIF1A HRAS
ID1 INS ITM2B KCNH2 KCNJ1 MAP3K8 MDC1 MUSK NKX3-1 NPM1 NUP133 OCLN OXTR PKD1 PLEC PRKAB1 PTEN RAP1A RET SLC23A2 SLC26A5 SLC4A4 SMAD3 SMN1 SPHK1
SPINK5 TACSTD2 TGFB1 TNNT2 TP53 VEGFA WARS1 WNK4 YAP1

Gene set: coohterminal
